BPIFB3 (Homo sapiens): relations recorded in MSigDB transcription factor motif sets

BPIFB3 has its expression controlled by LEF1; PTF1A.